Organism: Rattus norvegicus
Source: Gene Ontology annotations
Aspect: biological process
Evidence codes: IBA biological aspect of ancestor; IEA electronic annotation; ISO sequence orthology; ISS sequence or structural similarity

Genes annotated directly (6):
- Tbc1d14 (TBC1 domain family, member 14): involved in, IBA; ISO
- Tbc1d12 (TBC1 domain family, member 12): involved in, IBA
- Ubqln2 (ubiquilin 2): involved in, IEA; ISO
- Rnf5 (ring finger protein 5): acts upstream of or within, ISO | involved in, IBA
- C9orf72 (C9orf72, member of C9orf72-SMCR8 complex): involved in, ISS; IEA; ISO
- Ift20 (intraflagellar transport 20): involved in, IEA; ISO

Genes annotated directly: involved in, ISO (6):
Chek2, Ift88, Mtmr3, Mtor, Pikfyve, Rab1b

Further genes annotated to more specific terms (35):
Atg2a, Atg7, Atm, Becn1, Ehmt2, Elapor1, Fez1, Fez2, Lrrk2, Lrsam1, Moap1, Mtm1, Nupr1, Phf23, Pink1, Pip4k2a, Pip4k2b, Pip4k2c, Rab3gap1, Rab3gap2, Ralb, Scfd1, Sec22b, Sh3glb1, Smcr8,
Snx18, Snx30, Snx4, Snx7, Tmem39a, Trim32, Ulk1, Usp33, Wdr45, Wipi1

GO term: regulation of autophagosome assembly
Any process that modulates the frequency, rate or extent of autophagosome assembly.
Identifier: GO:2000785
Synonyms: regulation of autophagic vacuole assembly; regulation of autophagosome biosynthesis; regulation of autophagosome formation
Parent terms: is a regulation of vacuole organization; is a regulation of organelle assembly
Regulates: regulates autophagosome assembly
Child terms with annotated genes: negative regulation of autophagosome assembly (13); positive regulation of autophagosome assembly (24)
